GO term: protein N-terminal-methionine acetyltransferase activity
Species: Danio rerio
Database: Gene Ontology annotations
Description: Catalysis of the reaction: acetyl-CoA + N-terminal L-methionyl-[protein] = CoA + H+ + N-terminal N(alpha)-acetyl-L-methionyl-[protein].
Identifier: GO:0120518
Synonyms: peptide-methionine-alpha-N-acetyltransferase activity
Parent terms: is a protein-N-terminal amino-acid acetyltransferase activity
Aspect: molecular function
Evidence codes: IEA electronic annotation

Genes annotated directly: enables, IEA (4):
- naa20 (N-alpha-acetyltransferase 20, NatB catalytic subunit)
- naa30 (N-alpha-acetyltransferase 30, NatC catalytic subunit)
- naa50 (N-alpha-acetyltransferase 50, NatE catalytic subunit)
- naa60 (N-alpha-acetyltransferase 60, NatF catalytic subunit)
